Phenotype: Nail dysplasia
Organism: Homo sapiens
Source: Human Phenotype Ontology gene annotations
The presence of developmental dysplasia of the nail.
Identifier: HP:0002164
Synonyms: Atypical nail growth; Dysplastic nails; Onychodysplasia
Parent terms: is a Abnormal nail morphology
Child terms with annotated genes: Concave nail (20); Hyperconvex nail (25); Split nail (13); Deep-set nails (6); Broad nail (9); Congenital onychodystrophy (2); Narrow nail (2); Trachyonychia (2); Toenail dysplasia (14); Fingernail dysplasia (16)

Genes with this phenotype in their diseases (84):
- ABCA1 (ATP binding cassette subfamily A member 1): Tangier disease (OMIM:205400)
- ALG3 (ALG3 alpha-1,3- mannosyltransferase): ALG3-congenital disorder of glycosylation (OMIM:601110)
- ANAPC1 (anaphase promoting complex subunit 1): Rothmund-Thomson syndrome type 1 (ORPHA:221008, frequent)
- ANTXR1 (ANTXR cell adhesion molecule 1): GAPO syndrome (OMIM:230740)
- BHLHA9 (basic helix-loop-helix family member a9): Camptosynpolydactyly, complex (OMIM:607539)
- BMP4 (bone morphogenetic protein 4): Microphthalmia with brain and digit anomalies (ORPHA:139471, occasional)
- CDH1 (cadherin 1): blepharocheilodontic syndrome 1 (OMIM:119580, 5/8)
- COL7A1 (collagen type VII alpha 1 chain): recessive dystrophic epidermolysis bullosa (OMIM:226600); Autosomal recessive generalized dystrophic epidermolysis bullosa, intermediate form (ORPHA:89842, occasional); dystrophic epidermolysis bullosa pruriginosa (OMIM:604129); 1 more
- CTC1 (CST telomere replication complex component 1): cerebroretinal microangiopathy with calcifications and cysts 1 (OMIM:612199)
- CTSK (cathepsin K): Pycnodysostosis (ORPHA:763, occasional)
- DPM1 (dolichyl-phosphate mannosyltransferase subunit 1, catalytic): congenital disorder of glycosylation type 1E (OMIM:608799); DPM1-CDG (ORPHA:79322, occasional)
- DVL1 (dishevelled segment polarity protein 1): autosomal dominant Robinow syndrome 2 (OMIM:616331, 3/11); autosomal dominant Robinow syndrome 1 (OMIM:180700)
- DYNC2LI1 (dynein cytoplasmic 2 light intermediate chain 1): Ellis-Van Creveld syndrome (ORPHA:289, very frequent); short-rib thoracic dysplasia 15 with polydactyly (OMIM:617088)
- EEFSEC (eukaryotic elongation factor, selenocysteine-tRNA specific): neurodevelopmental disorder with progressive spasticity and brain abnormalities (OMIM:621102, 2/9)
- EVC (EvC ciliary complex subunit 1): Ellis-Van Creveld syndrome (ORPHA:289, very frequent); acrofacial dysostosis, Weyers type (OMIM:193530); Ellis-van Creveld syndrome (OMIM:225500)
- EVC2 (EvC ciliary complex subunit 2): Ellis-Van Creveld syndrome (ORPHA:289, very frequent); acrofacial dysostosis, Weyers type (OMIM:193530); Ellis-van Creveld syndrome (OMIM:225500)
- EXT2 (exostosin glycosyltransferase 2): seizures-scoliosis-macrocephaly syndrome (OMIM:616682)
- FAM111B (FAM111 trypsin like peptidase B): hereditary sclerosing poikiloderma with tendon and pulmonary involvement (OMIM:615704, 1/8)
- FGF10 (fibroblast growth factor 10): Lacrimoauriculodentodigital syndrome (ORPHA:2363, very rare)
- FGFR2 (fibroblast growth factor receptor 2): Lacrimoauriculodentodigital syndrome (ORPHA:2363, very rare)
- FGFR3 (fibroblast growth factor receptor 3): Lacrimoauriculodentodigital syndrome (ORPHA:2363, very rare)
- FLNA (filamin A): otopalatodigital syndrome type 1 (OMIM:311300)
- FRYL (FRY like transcription coactivator): Pan-Chung-Bellen syndrome (OMIM:621049, 1/14)
- FZD6 (frizzled class receptor 6): nonsyndromic congenital nail disorder 1 (OMIM:161050, 3/3)
- GJA1 (gap junction protein alpha 1): autosomal dominant palmoplantar keratoderma and congenital alopecia (OMIM:104100, 1/1)
- GJB2 (gap junction protein beta 2): autosomal dominant keratitis-ichthyosis-hearing loss syndrome (OMIM:148210)
- GJB6 (gap junction protein beta 6): Clouston syndrome (OMIM:129500)
- GLI1 (GLI family zinc finger 1): polydactyly, postaxial, type A8 (OMIM:618123, 1/10); Ellis-Van Creveld syndrome (ORPHA:289, very frequent)
- GLI3 (GLI family zinc finger 3): Pallister-Hall syndrome (ORPHA:672, frequent); Pallister-Hall syndrome (OMIM:146510, 8/12)
- GPC3 (glypican 3): Simpson-Golabi-Behmel syndrome (ORPHA:373, frequent)
- GPC4 (glypican 4): Simpson-Golabi-Behmel syndrome (ORPHA:373, frequent)
- HHAT (hedgehog acyltransferase): chondrodysplasia-pseudohermaphroditism syndrome (OMIM:600092, 1/2)
- HPGD (15-hydroxyprostaglandin dehydrogenase): Isolated nail clubbing (ORPHA:217059, frequent)
- IKBKG (inhibitor of nuclear factor kappa B kinase regulatory subunit gamma): incontinentia pigmenti (OMIM:308300)
- INSR (insulin receptor): Donohue syndrome (OMIM:246200)
- ITGA6 (integrin subunit alpha 6): junctional epidermolysis bullosa with pyloric atresia (OMIM:226730)
- ITGB4 (integrin subunit beta 4): junctional epidermolysis bullosa with pyloric atresia (OMIM:226730)
- KCTD1 (potassium channel tetramerization domain containing 1): scalp-ear-nipple syndrome (OMIM:181270, 11/20)
- KRT14 (keratin 14): Epidermolysis bullosa simplex with mottled pigmentation (ORPHA:79397, frequent)
- KRT17 (keratin 17): pachyonychia congenita 2 (OMIM:167210)
- KRT5 (keratin 5): epidermolysis bullosa simplex 2F, with mottled pigmentation (OMIM:131960); Epidermolysis bullosa simplex with mottled pigmentation (ORPHA:79397, frequent)
- KRT6B (keratin 6B): pachyonychia congenita 2 (OMIM:167210)
- KRT86 (keratin 86): monilethrix-1 (OMIM:158000)
- LAMA3 (laminin subunit alpha 3): junctional epidermolysis bullosa Herlitz type (OMIM:226700)
- LAMB3 (laminin subunit beta 3): junctional epidermolysis bullosa Herlitz type (OMIM:226700)
- LAMC2 (laminin subunit gamma 2): junctional epidermolysis bullosa Herlitz type (OMIM:226700)
- LMX1B (LIM homeobox transcription factor 1 beta): 9q33.3q34.11 microdeletion syndrome (ORPHA:495818, very frequent)
- LRP4 (LDL receptor related protein 4): sclerosteosis 2 (OMIM:614305, 1/2)
- MBTPS2 (membrane bound transcription factor peptidase, site 2): IFAP syndrome 1, with or without BRESHECK syndrome (OMIM:308205)
- MPLKIP (M-phase specific PLK1 interacting protein): trichothiodystrophy 4, nonphotosensitive (OMIM:234050)
- NECTIN1 (nectin cell adhesion molecule 1): cleft lip/palate-ectodermal dysplasia syndrome (OMIM:225060)
- NTRK1 (neurotrophic receptor tyrosine kinase 1): hereditary sensory and autonomic neuropathy type 4 (OMIM:256800)
- PEX7 (peroxisomal biogenesis factor 7): Adult Refsum disease (ORPHA:773, very frequent)
- PHYH (phytanoyl-CoA 2-hydroxylase): Adult Refsum disease (ORPHA:773, very frequent)
- PLEC (plectin): junctional epidermolysis bullosa with pyloric atresia (OMIM:226730); epidermolysis bullosa simplex 5B, with muscular dystrophy (OMIM:226670)
- PLOD3 (procollagen-lysine,2-oxoglutarate 5-dioxygenase 3): bone fragility with contractures, arterial rupture, and deafness (OMIM:612394, 1/1)
- POC1A (POC1 centriolar protein A): short stature-onychodysplasia-facial dysmorphism-hypotrichosis syndrome (OMIM:614813)
- POP1 (POP1 ribonuclease P/MRP subunit): anauxetic dysplasia 2 (OMIM:617396, occasional)
- PORCN (porcupine O-acyltransferase): focal dermal hypoplasia (OMIM:305600); Focal dermal hypoplasia (ORPHA:2092, very frequent)
- PRKACA (protein kinase cAMP-activated catalytic subunit alpha): Ellis-Van Creveld syndrome (ORPHA:289, very frequent); cardioacrofacial dysplasia 1 (OMIM:619142, 3/5)
- PRKACB (protein kinase cAMP-activated catalytic subunit beta): Ellis-Van Creveld syndrome (ORPHA:289, very frequent); cardioacrofacial dysplasia 2 (OMIM:619143, 1/4)
- RECQL4 (RecQ like helicase 4): Rothmund-Thomson syndrome type 2 (ORPHA:221016, frequent)
- RIPK4 (receptor interacting serine/threonine kinase 4): CHAND syndrome (ORPHA:1401, very frequent); Curly Hair-Ankyloblepharon-Nail Dysplasia Syndrome (OMIM:214350)
- RNF13 (ring finger protein 13): RNF13-related severe early-onset epileptic encephalopathy (ORPHA:544503, occasional)
- ROR2 (ROR family WNT receptor 2): autosomal recessive Robinow syndrome (OMIM:268310, 8/21)
- SATB2 (SATB homeobox 2): chromosome 2q32-q33 deletion syndrome (OMIM:612313)
- SLC24A4 (solute carrier family 24 member 4): amelogenesis imperfecta hypomaturation type 2A5 (OMIM:615887, 1/1)
- SMARCD2 (SWI/SNF related BAF chromatin remodeling complex subunit D2): specific granule deficiency 2 (OMIM:617475, 2/3)
- SOST (sclerostin): sclerosteosis 1 (OMIM:269500, 1/1)
- SREBF1 (sterol regulatory element binding transcription factor 1): hereditary mucoepithelial dysplasia (OMIM:158310, occasional)
- SRY (sex determining region Y): 45,X/46,XY mixed gonadal dysgenesis (ORPHA:1772, occasional)
- STIM1 (stromal interaction molecule 1): combined immunodeficiency due to STIM1 deficiency (OMIM:612783)
- STXBP1 (syntaxin binding protein 1): 9q33.3q34.11 microdeletion syndrome (ORPHA:495818, very frequent)
- TERT (telomerase reverse transcriptase): dyskeratosis congenita, autosomal dominant 2 (OMIM:613989)
- TGM1 (transglutaminase 1): autosomal recessive congenital ichthyosis 1 (OMIM:242300, occasional)
- TINF2 (TERF1 interacting nuclear factor 2): dyskeratosis congenita, autosomal dominant 3 (OMIM:613990, 10/11)
- TP63 (tumor protein p63): limb-mammary syndrome (OMIM:603543); Limb-mammary syndrome (ORPHA:69085, occasional)
- TRPV3 (transient receptor potential cation channel subfamily V member 3): Olmsted syndrome 1 (OMIM:614594)
- TRRAP (transformation/transcription domain associated protein): developmental delay with or without dysmorphic facies and autism (OMIM:618454, 8/24)
- TSHZ3 (teashirt zinc finger homeobox 3): 19q13.11 microdeletion syndrome (ORPHA:217346, frequent)
- WDR35 (WD repeat domain 35): short-rib thoracic dysplasia 7 with or without polydactyly (OMIM:614091)
- WNT10A (Wnt family member 10A): odonto-onycho-dermal dysplasia (OMIM:257980)
- WNT5A (Wnt family member 5A): autosomal dominant Robinow syndrome 1 (OMIM:180700)
- WNT7A (Wnt family member 7A): Phocomelia, Schinzel type (ORPHA:2879, very frequent)

Genes in whose patients this phenotype was looked for and not seen (2):
- CTNND1 (catenin delta 1): blepharocheilodontic syndrome 2 (OMIM:617681, 0/3)
- GLI3 : Greig cephalopolysyndactyly syndrome (OMIM:175700, 0/51); polydactyly, postaxial, type A1 (OMIM:174200, 0/10)

Further genes annotated to more specific terms (74):
EDA, FLT4, GTF2H5, CARS1, KRT6A, KRT1, IFT43, NSDHL, HOXC13, TARS1, EOGT, BMP2, CPLX1, FZD2, RLIM, DBR1, TRPS1, ERCC3, IL17RC, ORC1, NSD1, AHDC1, VEGFC, EZH2, FGFRL1,
PLCD1, IL17F, ARX, RNF113A, LETM1, FHL1, KRT16, HRAS, CTNNB1, ERCC2, RPS6KA3, IHH, GTPBP2, TCF4, TMPRSS6, IL11RA, MSX1, CTBP1, SIN3A, CLEC7A, ECE1, NXN, WHCR, TFAP2A, DVL3,
PTDSS1, KRT85, TBC1D24, POMP, EFNB1, TAF1, DKC1, H3-3B, ERI1, SETBP1, AARS1, SHANK3, GTF2E2, ATP6V1B2, RECQL, PIGV, SUZ12, IL17RA, NSD2, GINS3, RNU4ATAC, ZFX, NFKB2, TRAF3IP2
